Organism: Caenorhabditis elegans
Source: GTRD 18.06
Method: at least one ChIP-seq meta-cluster of the factor in the promoter, -1000 to +100 bp from the transcription start site

Bound genes (290):
21ur-11151, 21ur-11431, 21ur-11705, 21ur-12321, 21ur-12496, 21ur-13, 21ur-13616, 21ur-13751, 21ur-14279, 21ur-14513, 21ur-2469, 21ur-4109, 21ur-4887, 21ur-8108, 21ur-8477, 21ur-9826, aakg-5, AH9.7, aka-1, alh-1, arrd-21, C04A11.t1, C06A1.9, C08E8.12, C08F8.9,
C10F3.15, C14A11.9, C17C3.22, C17C3.23, C23G10.11, C24G6.10, C24G6.12, C26C6.12, C27H5.9, C27H6.5, C28G1.2, C28G1.8, C28G1.9, C28G1.t1, C29F3.7, C30C11.14, C30G12.2, C34C12.2, C34D1.14, C34D1.7, C47E8.4, C49F8.10, C51F7.3, C51F7.4, C52B11.5,
C53B7.8, cdc-48.1, ceh-38, cids-2, cmtr-1, cnk-1, cox-5A, cox-5B, cpr-4, cpt-2, cyc-2.1, D1005.10, D1005.4, D1054.5, ddp-1, dhs-25, din-1, dnj-13, dnj-19, dnj-9, dpy-23, drr-2, E01G4.3, eel-1, eelo-2,
eif-3.C, ekl-4, epn-1, F07A11.15, F09E5.9, F17E5.2, F21C10.10, F26E4.14, F26E4.16, F26F4.14, F28C10.3, F31F7.5, F31F7.6, F32E10.10, F33C8.7, F33C8.9, F35A5.8, F36A2.9, F41D9.t3, F42D1.13, F42D1.5, F42D1.7, F44E5.4, F44E5.5, F46B6.15,
F47F6.15, F52D10.12, F52D10.7, F54C9.12, F54C9.14, F54D5.18, F54D5.22, F54D5.9, F54E7.10, F54E7.11, F55A11.1, F55A11.10, F55A11.11, F55A11.13, F56F3.10, F56F3.11, F57A10.2, F57G12.6, F57G8.12, F57G8.t4, fbxb-85, ftt-2, gpap-1, gst-27, H05C05.1,
haf-3, hex-3, his-3, his-37, his-4, his-61, his-62, hsp-110, hsp-16.2, hsp-16.41, hsp-60, hsp-90, hsr-9, htz-1, icd-2, ifet-1, iff-2, imb-3, ipla-6, K01G5.10, K02C4.2, K02C4.8, K03C7.14, K07D4.2, K08B12.6,
K08B12.7, K08F11.7, K11H12.12, K11H12.13, K11H12.8, K12H4.5, kin-1, kin-29, lgg-2, lin-53, lin-54, lin-9, linc-48, linc-78, malt-1, mans-3, mdl-1, mekk-3, mfsd-8.1, mif-4, mir-354, mir-4929, mog-4, mrck-1, mtcu-2,
nhl-2, nhr-119, nhr-47, nhr-68, nra-2, nspc-17, ntl-11, osm-11, otub-2, pafo-1, pbrm-1, pcn-1, pdtf-1, phip-1, plrg-1, pms-2, puf-9, R03E9.7, R06C1.10, R06C1.4, R06C1.8, R12C12.13, R12C12.6, R13H4.13, ran-5,
rpa-2, rpl-11.2, rpl-12, rpl-15, rpl-18A, rpl-3, rpl-35, rpl-7A, rpn-3, rps-12, rps-15, rps-19, rps-20, rps-28, rps-3A, scc-2, scpr-1, sec-15, sec-3, sec-61.B, set-16, set-21, ska-3, slc-36.4, slc-9B.2,
sls-2.2, sms-2, spcs-3, sqd-1, srdh-1, sre-23, srpr-1.1, srv-7, sur-5, syx-5, T02E1.9, T04C10.7, T04C10.8, T04C10.9, T05A12.7, T06C12.16, T09B4.t2, T19B4.8, T19B4.9, T20D4.13, T21B4.18, T21B4.19, T21B4.t1, T27A8.8, T28B4.14,
T28B4.t1, tag-340, tag-96, tasp-1, tatn-1, trap-3, ttc-7, ubc-6, ucr-2.2, uggt-2, ugt-20, vhp-1, vig-1, W06B11.7, W06B11.9, wapl-1, wshc-2, wve-1, Y17G9B.5, Y22D7AL.10, Y24D9A.10, Y24D9A.9, Y38F2AR.16, Y39B6A.43, Y41D4B.4,
Y48B6A.21, Y50E8A.20, Y53F4B.47, Y53F4B.48, Y54G11A.2, Y59A8B.24, Y62F5A.12, ZC506.1, zfp-1, ZK265.10, ZK484.10, ZK484.9, ZK994.7, ZK994.t2, ztf-7

Factor: nhr-48 (Nuclear hormone receptor family member nhr-48;Nuclear receptor domain-containing protein)
